Organism: Caenorhabditis elegans
Source: Alliance of Genome Resources disease annotations
Evidence codes: IEA electronic annotation

Associated genes (4):
- ver-1 (Protein ver-1): marker via orthology, IEA based on Pdgfra (Rno)
- pvf-1 (Platelet-derived growth factor (PDGF) family profile domain-containing protein): marker via orthology, IEA based on Pdgfa (Rno)
- K03B8.6 (uncharacterized protein): implicated via orthology, IEA based on MMP9 (Hsa)
- let-756 (Protein let-756): implicated via orthology, IEA based on FGF2 (Hsa)

Further genes annotated to more specific terms (8):
smf-1, ver-3, ver-4, egl-15, smf-2, smf-3, hif-1, zmp-5

Disease: chronic ulcer of skin
An ULCER of the skin and underlying tissues.
Identifier: DOID:8549
Synonyms: callous ulcer; indolent ulcer; skin ulcer; skin ulcers
Parent terms: is a skin disease; is a Ulcer
Child terms with annotated genes: Buruli ulcer disease (3); ulcer of lower limbs (1); pyoderma gangrenosum (2); decubitus ulcer (5)
